Organism: Danio rerio
Source: Alliance of Genome Resources disease annotations
Evidence codes: IEA electronic annotation

Associated genes (1):
- lct (lactase): implicated via orthology, IEA based on LCT (Hsa)

Disease: congenital lactase deficiency
A carbohydrate metabolic disorder characterized by watery diarrhea in infants fed with breast milk or other lactose-containing formulas that has material basis in homozygous or compound heterozygous mutation in LCT on chromosome 2q21.3.
Identifier: DOID:0111646
Synonyms: CLD; congenital alactasia; congenital alactasia syndrome; congenital lactose intolerance; congenital lactose malabsorption; disaccharide Intolerance II
Parent terms: is a autosomal recessive disease; is a physical disorder; is a carbohydrate metabolic disorder
